Organism: Mus musculus
Source: Gene Ontology annotations
Aspect: molecular function
Further genes annotated only to more specific terms: 451
Evidence codes: ISO sequence orthology

Genes annotated directly (1):
- Pelo (pelota mRNA surveillance and ribosome rescue factor): enables, ISO

GO term: nucleoside-triphosphatase regulator activity
Binds to and modulates the activity of an NTPase.
Identifier: GO:0060589
Synonyms: NTPase regulator activity
Parent terms: is a enzyme regulator activity
Child terms with annotated genes: GTPase regulator activity (436); ATPase regulator activity (15)
